Organism: Rattus norvegicus
Source: Alliance of Genome Resources disease annotations
Evidence codes: IEA electronic annotation

Associated genes (1):
- Krt71 (keratin 71): implicated via orthology, IEA based on KRT71 (Hsa), Krt71 (Mmu)

Disease: hypotrichosis 13
A hypotrichosis that has material basis in a autosomal dominant mutation of the KRT71 gene on chromosome 12q13.13.
Identifier: DOID:0110710
Synonyms: HYPT13
Parent terms: is a autosomal dominant disease; is a hypotrichosis
